Organism: Homo sapiens
Source: Gene Ontology annotations
Aspect: biological process
Evidence codes: IBA biological aspect of ancestor; IDA direct assay; IEA electronic annotation; IMP mutant phenotype; ISS sequence or structural similarity; NAS non-traceable author statement; TAS traceable author statement

Genes annotated directly (49):
- ALOX15B (arachidonate 15-lipoxygenase type B): involved in, IDA PMID:11839751
- BARD1 (BRCA1 associated RING domain 1): involved in, NAS PMID:15159397
- BMP2 (bone morphogenetic protein 2): involved in, IDA PMID:11502704
- BMP4 (bone morphogenetic protein 4): involved in, IDA PMID:11502704
- BMP7 (bone morphogenetic protein 7): involved in, IDA PMID:11502704
- BRCA1 (BRCA1 DNA repair associated): involved in, NAS PMID:15159397
- CDK5RAP1 (CDK5RAP1 mitochondrial tRNA methylthiotransferase): involved in, TAS PMID:17491008
- CDK6 (cyclin dependent kinase 6): involved in, IDA PMID:14985467
- CDT1 (chromatin licensing and DNA replication factor 1): involved in, IDA PMID:19906994
- CREB3 (cAMP responsive element binding protein 3): involved in, NAS PMID:10623756
- DSP (desmoplakin): involved in, IMP PMID:17475244
- ETS1 (ETS proto-oncogene 1, transcription factor): involved in, IMP PMID:7753825; IDA PMID:9266972
- GATA3 (GATA binding protein 3): involved in, IMP PMID:20189993
- GMNN (geminin DNA replication inhibitor): involved in, IDA PMID:19906994; NAS PMID:22615398; IDA PMID:9635433; IBA; 1 more
- HOXC9 (homeobox C9): involved in, NAS PMID:22615398
- HOXD10 (homeobox D10): involved in, NAS PMID:22615398
- HPGD (15-hydroxyprostaglandin dehydrogenase): involved in, IDA PMID:15574495
- HTRA2 (HtrA serine peptidase 2): involved in, TAS PMID:18309324
- INHA (inhibin subunit alpha): involved in, TAS PMID:12456957
- IPO5 (importin 5): involved in, TAS PMID:17491008
- IPO7 (importin 7): involved in, TAS PMID:17491008
- LILRB1 (leukocyte immunoglobulin like receptor B1): involved in, IDA PMID:21551166
- MEN1 (menin 1): involved in, IDA PMID:15331604
- NLRP2B (NLR family pyrin domain containing 2B): involved in, IMP PMID:24871464
- NR4A1 (nuclear receptor subfamily 4 group A member 1): involved in, ISS; IEA
- NUDT6 (nudix hydrolase 6): involved in, IDA PMID:11266510
- NUPR1 (nuclear protein 1, transcriptional regulator): acts upstream of or within, IMP PMID:19723804 | involved in, IBA
- NUPR2 (nuclear protein 2, transcriptional regulator): involved in, IBA
- PPP1R13B (protein phosphatase 1 regulatory subunit 13B): involved in, TAS PMID:14729977; IEA
- PTPRK (protein tyrosine phosphatase receptor type K): involved in, IDA PMID:15899872
- RB1 (RB transcriptional corepressor 1): involved in, IEA; ISS (has input CCNE1; occurs in cerebral cortex neuron) PMID:24027266
- RHOB (ras homolog family member B): involved in, ISS; IEA
- RNF167 (ring finger protein 167): involved in, IMP PMID:16314844; IBA
- RPS6KA2 (ribosomal protein S6 kinase A2): involved in, IDA PMID:16878154; IEA
- RRP8 (ribosomal RNA processing 8): involved in, IMP PMID:18485871
- RUNX3 (RUNX family transcription factor 3): involved in, ISS; IEA
- SIPA1 (signal-induced proliferation-associated 1): involved in, NAS PMID:7799964
- SIRT1 (sirtuin 1): involved in, IMP PMID:18485871
- SUV39H1 (SUV39H1 histone lysine methyltransferase): involved in, IMP PMID:18485871
- TAF6 (TATA-box binding protein associated factor 6): involved in, IDA PMID:15328371
- TENT5B (terminal nucleotidyltransferase 5B): involved in, IMP PMID:30532005
- TGFB1 (transforming growth factor beta 1): involved in, IDA PMID:11502704
- THAP5 (THAP domain containing 5): involved in, IMP PMID:19502560
- TP53BP2 (tumor protein p53 binding protein 2): involved in, TAS PMID:14729977; IEA
- TP53I13 (tumor protein p53 inducible protein 13): involved in, IDA PMID:14767535
- TSC22D2 (TSC22 domain family member 2): involved in, IMP PMID:27573352
- TSPYL2 (TSPY like 2): involved in, NAS PMID:11395479
- ZBTB17 (zinc finger and BTB domain containing 17): involved in, TAS PMID:12244100
- ZNRF4 (zinc and ring finger 4): involved in, IBA

Genes annotated directly: involved in, IEA (5):
BRINP2 BRINP3 CDKN1A CEBPA MAPK12

Complexes and other annotated entities (5):
- HOXC9-Geminin transcriptional repressor complex: involved in, NAS PMID:22615398
- eNoSc complex: involved in, IMP PMID:18485871
- CDT1-Geminin complex: involved in, IDA PMID:19906994
- BRCA1-BARD1 complex: involved in, NAS PMID:15159397
- HOXD10 (homeobox D10): involved in, NAS PMID:22615398

Further genes annotated to more specific terms (293):
ABRAXAS1 ACVR1 ANGEL2 APBB1 APBB2 APC ATF2 ATF5 ATM ATR ATRIP ATRX AURKB AVEN BABAM1 BABAM2 BAZ1B BCL6 BIRC5 BLM BRCC3 BRD7 BRINP1 BRIP1 BRSK1
BTG3 BUB1 BUB1B BUB3 CACNB4 CCL2 CCND1 CCNF CDC14B CDC20 CDC45 CDC5L CDC6 CDC7 CDC73 CDK1 CDK2 CDK2AP2 CDK5RAP2 CDK5RAP3 CDKN1B CDKN1C CDKN2A CDKN2B CDKN2D
CENATAC CENPF CEP63 CHEK1 CHEK2 CHFR CHMP2A CHMP4C CLOCK CLSPN CRLF3 CTNNB1 DAB2IP DACT1 DBF4 DCUN1D3 DGKZ DLG1 DMRT1 DNA2 DONSON DOT1L DTL DTX3L DUSP1
DUX4 E2F1 E2F7 E2F8 EIF2AK4 EME1 EME2 ERCC6 ESPL1 ETAA1 FAM107A FANCD2 FBXO31 FBXO43 FBXO5 FBXO6 FHL1 FOXC1 FOXN3 FOXO4 FZD3 FZR1 GAS1 GFI1B GNB1L
GPER1 GPNMB GPR132 GPR15LG GTPBP4 H2AX HASPIN HECA HEXIM2 HINFP HLA-G HORMAD1 HORMAD2 HUS1 HUS1B IER3 IK IL10 INCA1 INHBA INIP INTS3 INTS7 JADE1 KANK2
KAT2A KAT2B KIF25 KLF4 KLHL22 KNTC1 LATS1 LATS2 LYN MACROH2A1 MAD1L1 MAD2L1 MAD2L1BP MAD2L2 MAP3K20 MBTPS1 MDC1 MEIOC MIIP MIR10A MIR133A1 MIR133B MIR134 MIR137 MIR15A
MIR15B MIR16-1 MIR193A MIR195 MIR19B1 MIR21 MIR26A1 MIR29A MIR29B1 MIR29C MIR30C2 MIR362 MIR424 MIR451A MIR503 MIR638 MIR873 MIR892B MOS MRE11 MRNIP MUC1 MUS81 MYO16 NAA10
NABP1 NABP2 NAE1 NANOS2 NBN NDC80 NEK11 NEK2 NHERF1 NME6 NOP53 NPM1 NPPC NUF2 PABIR1 PARP9 PDIK1L PINX1 PKD2 PKMYT1 PLK1 PLK3 PML POC5 PPP1R10
PRAP1 PRKDC PRMT2 PRPF19 PTEN PTPN3 RAD1 RAD17 RAD21 RAD50 RAD9A RAD9B RBBP8 RBL1 RBL2 RBM14 RBM46 RFC2 RFC3 RFC4 RFC5 RFPL1 RFWD3 RGCC RHNO1
RINT1 RPA2 RPA4 RPS27L SAXO6 SCRIB SDE2 SETMAR SKA1 SKA3 SLFN11 SMARCA5 SOX2 SPC24 SPC25 SPDL1 STK35 STK38 SUSD2 TAOK1 TAOK2 TAOK3 TERF1 TERF2 TEX14
TFAP4 TFDP3 TICRR TIMELESS TIPIN TIPRL TMEM67 TMSB4X TNF TNKS TOM1L1 TOM1L2 TOPBP1 TP53 TP53BP1 TPR TRIAP1 TRIM35 TRIM37 TRIM39 TRIP13 TRIR TSNAX TTK UFL1
UIMC1 USP28 USP44 VPS4A WAC WAPL WEE1 YTHDC2 ZC3H12D ZFP36L1 ZFP36L2 ZFYVE19 ZNF207 ZNF655 ZNF830 ZW10 ZWILCH ZWINT

GO term: negative regulation of cell cycle
Any process that stops, prevents or reduces the rate or extent of progression through the cell cycle.
Identifier: GO:0045786
Synonyms: down regulation of progression through cell cycle; down-regulation of progression through cell cycle; downregulation of progression through cell cycle; negative regulation of cell cycle progression; negative regulation of progression through cell cycle
Parent terms: is a negative regulation of cellular process; is a regulation of cell cycle
Regulates: negatively regulates cell cycle
Child terms with annotated genes: negative regulation of cell cycle process (275); negative regulation of cyclin-dependent protein serine/threonine kinase activity (7); negative regulation of mitotic cell cycle (208); negative regulation of meiotic cell cycle (16)
